Organism: Homo sapiens
Source: DSigDB
Evidence: text mining of abstracts

Genes named with it (4):
- CDT1 (chromatin licensing and DNA replication factor 1): PMID 21289467, 23035695, 23035695, 23035695, 23035695, 22127271
- SARS2 (seryl-tRNA synthetase 2, mitochondrial): PMID 23597997, 24117322, 24514430, 24824186, 22408951, 22777687
- NOC2L (NOC2 like nucleolar associated transcriptional repressor): PMID 22260606, 23866904, 23625815, 21790599, 20079680
- PRDX2 (peroxiredoxin 2): PMID 24733388, 23361926, 20132313, 22788839, 20846144

Compound: Basic Red 1
